Organism: Homo sapiens
Source: Harmonizome dataset CCLE Cell Line Proteomics
Set type: cell line
Association: gene-cell line associations by differential expression of genes across cell lines
Measurement: protein expression by mass spectrometry

Genes (316):
PAPOLG, NFATC2, OIP5, F5, EEIG2, PKP2, HOXD9, ZBTB2, GOLPH3L, UGT1A6, FAM193B, ALKBH7, BST2, MEIS1, SRCIN1, MAP9, TBC1D4, OXNAD1, ARL14EP, TMEM184B, C8orf82, POLM, TMEM41A, TLCD3A, TMT1B,
IFIT1, COXFA4, TIMP1, FBXO42, PLD3, DPYSL5, LAMP1, BET1L, LAMA2, COL17A1, RBM42, PYCARD, CST6, TMEM237, CLIC5, PSMB3, LMTK2, SRC, ALG11, F8, DDR1, TNNC2, VCAN, TPM1, NUP54,
SDR39U1, HLA-B, TCF3, VAC14, RNF149, CSRP2, LPCAT3, ZFYVE26, TBC1D12, AP3B1, NARF, PYGB, KDELR1, ZNF496, BCL7A, ICOSLG, SCN11A, NUDT22, DNASE2, RPL14, SFXN3, FABP6, SF3B4, WARS1, C1orf174,
SEZ6L2, DNAJC7, PTPRF, MTX2, FAM8A1, HSPA4L, PAG1, SUMO2, INIP, DNAL1, GPD2, HMGCR, VGF, RAB25, ATP9B, ITGB6, VTI1B, APOD, SHB, NSUN5, CEP43, GALNT6, BHMT, MCMBP, ACIN1,
RABIF, RUFY1, MYL6, HDDC3, SEPTIN9, COMMD4, CTSC, DLG2, UBXN7, SERPINB3, MTF2, KANSL2, DDAH1, MAN2B1, CDC50A, ATG12, NR5A1, MTO1, MYSM1, SCEL, RTN2, ANGEL1, CKMT1A, PCNX3, SRRM2,
VIL1, CGNL1, ZNF597, IRF6, ZNHIT3, RAPGEF1, PPFIBP2, EFNB1, CKMT2, CCDC134, CMTR1, YBX1, AKAP10, ITFG1, PRKRA, SMC1B, ZKSCAN4, MAP4K2, DLG5, PSMA5, ARHGEF6, TOPORS, RAP1A, TFAP4, S100A14,
PCGF2, CMC4, RXRA, GLUL, PITPNM1, HMGXB4, UXS1, RAB8A, DDX56, UGT8, FZD2, ADAT2, COL6A2, SNAPC3, EIF3F, SMARCD2, KDM2A, RTL8A, SYNC, BRI3, PPIF, REEP6, STOML2, PARP14, HLA-A,
SNX21, ERGIC3, SLC25A40, TRIQK, INPP4B, PTPN18, CXADR, TOP3A, ZHX2, TMA16, SLC26A6, PDCD6IP, RCN2, HSD17B8, TIMM9, MRPL13, GALNT7, BLTP3B, MCCC1, ISYNA1, CAPRIN1, HARS2, NSUN7, AKAP4, BORCS6,
UBAP2L, NCEH1, TOMM5, KGD4, PEX3, ST13, RNF146, MESD, L1CAM, UQCC1, IGSF8, SRFBP1, NSFL1C, ACBD5, MRPS27, WDFY2, BTN3A2, PLIN3, PGRMC2, FEN1, TNS2, GBF1, SLC9D1, BTD, MGAM,
PLCB1, TULP3, OTULINL, TASOR, MED9, CYBRD1, AP1G1, PPIH, ORAI1, EPM2AIP1, ATP5ME, RBM26, SAFB, EMC3, GTF3A, TRIM4, NRBP2, CFB, RPS6KC1, ZC3HAV1, RPL35A, RMDN1, ITGAV, TMEM63B, PFDN1,
GALNT3, NUP88, BIRC5, PABPC1, LSM8, CLCN7, STARD7, VSNL1, HSPA6, PAXIP1, HYAL1, PCDHB8, DDRGK1, RTKN, APOL1, UNC93B1, CASKIN1, FURIN, CTNNBIP1, DEAF1, STAT1, WNK2, SPATA20, RPS6KA4, PSMD4,
MZT1, OTUD6B, ADGRG1, CTNNB1, TTC1, ARID4A, SERPINI1, TMTC3, ATM, SCAF11, SNX29, PHIP, MAPK7, AGFG1, UBXN2B, RP2, SEC62, POLR1A, R3HDM4, UQCC6, LUC7L, NUP214, ALPP, CISD3, LRRC57,
CERS5, RTN4R, RPL22, ZCCHC3, ISCA1, NDUFV2, BICRA, CPSF7, TOMM40, SLC25A16, ARHGAP12, PTER, DNM2, FYN, ABCB6, PEX19

Set: HT1080_SOFT_TISSUE
Fibrosarcoma cell line (Cancer Cell Line Encyclopedia)
Link: https://depmap.org/portal/cell_line/HT1080_SOFT_TISSUE
